epilepsy, familial adult myoclonic, 4
Homo sapiens, GenCC gene-disease validity submissions

Identifier: MONDO:0014055

Genes (1):
- YEATS2 (YEATS domain containing 2): limited (autosomal dominant, PanelApp Australia) PMID:22713812 PMID:31539032
